Transcription factor: PURA (purine rich element binding protein A)
Species: Homo sapiens
Database: ChEA3 tissue library, adipose
Content: genes co-expressed with the factor in samples of this tissue

Co-expressed genes (300):
RC3H1, USP34, ARFGEF1, ARHGAP5, USP9X, BLTP1, SETD2, EVI5, MACF1, MED13, RASA1, CHD9, SMG1, MAGI3, NIPBL, RNF169, DDI2, MKLN1, VPS13C, NSD1, DDX6, NF1, LHFPL5, BMPR2, TRIP12,
CHD2, MECP2, ATRX, LNPEP, KDM5A, ZNF292, UBR5, ATAD2B, LRP6, RIF1, XRN1, CLOCK, BRWD1, BRAF, FMO5, VCPIP1, TIGD1, PPP1R12A, RP11-749H20.3, ATF7IP, TECRL, ZNF800, DDHD1, TRAPPC3L, LPP,
BDP1, SERBP1P6, KIAA0825, SON, CRYBG3, MKRN5P, NBEAL1, BRWD3, ZNF37BP, TEX35, ASH1L, FAM135A, AEBP2, FCRL5, DDX50P1, AKAP11, SHOC1, KMT2C, UTRN, ADAM32, CCDC169, ZBED6, TUT4, SNRPGP4, VPS13D,
CDK13, BTBD7, ZBTB10, SHPRH, ABCA6, HIPK3, CPLANE1, FBXO15, LOC100421166, HERC1, INO80D, HELZ, CLASP2, AFF4, FRYL, MAK, TOGARAM1, SCAF11, VPS13A, TRPM7, LATS1, SETX, BAZ2B, BIRC6, ZEB2,
RP11-1264N5.1, ZNF480, NFAT5, ZNF148, EMSY, PHF3, MBD5, WDFY3, PGBD2, ADGB, MAML2, FNDC3B, PHC3, RBMS3, CCDC171, LYST, CEP350, AKAP9, TSPAN19, SERPINA10, QSER1, TRAF6, CHORDC1, SMG1P1, PFN1P2,
MYCBP2, ELF2, HUWE1, CFL1P1, ZNF207, DMXL1, MON2, PLEKHA5, TAS2R30, ZBTB37, ASB4, PUS7L, STAG1, AP000769.1, QKI, RNF113B, AHNAK, USP45, NOTCH2NLA, PRDM14, RSBN1, KIF1B, FBXL2, CDC42BPA, AL354822.1,
DST, CFAP69, RP11-454F8.2, BRD10, RP11-15J10.8, SLC30A4, RP11-157K17.5, RELL1, USF3, GCSAML, RP11-386I23.1, SPATA6L, PBRM1, RP11-453N18.1, EPPIN, MED13L, DOCK4, ARHGAP42, TASOR, PRDM5, DCAF16, ELK4, EFCAB5, ALMS1, ZNF471,
ERCC6L2, DMD, DGKH, XIAP, LECT2, CYP46A1, NFIB, HNRNPRP1, FYB2, KANSL1L, RP11-296O14.2, PALS1, NSD3, ATXN1, CHP2, RALGAPA1, CHD6, JMJD1C, ZNF264, DDX3P1, NBEA, RP11-536C10.3, ERVW-1, AC006042.8, B4GALNT2,
FAT4, ZNF708, RP11-646I6.3, RP1-224A6.8, ARID1B, APC, ZNF236, ZNF621, RP11-9J18.1, AP002962.1, ANKRD17, INSYN2A, SHOC2, SMG1P3, TRIP11, RSF1, VPS53, WASL, SCAPER, TMEM14EP, FBXL4, RANBP2, CTD-2554C21.2, GGNBP1, CCSER1,
CPEB3, RALGAPB, PCDHGB9P, RP11-393I2.2, APLF, RBM12B, PURB, TYRO3P, ZNF407, NEK4, ZC3H12C, CSPP1, HIPK2, TAS2R18P, SYNE2, UBR4, RP3-415N12.1, SPAG9, RASAL2, HEATR5A, KANSL1, IGFL4, YAF2, PHF20L1, GAB1,
PCNX1, ZDBF2, MID2, SRMP2, SPATA1, AC159540.14, ZNF451, GIGYF2, NPAT, KMT2D, NECTIN4-AS1, CHD8, UBN2, ZBTB34, RP1-37M3.8, FEM1B, ICE1, TOP2B, PBX1, AGO3, POTEC, KDM4C, EEF1DP3, TAS2R13, SETP10,
PCM1, CDK12, PPP4R3B, BMP2KL, HOOK3, TJP1, C6orf163, EEA1, AL365202.1, ZNF429, AC004076.7, SETD5, GPX2, GPR155, TPH2, PUM1, RAB11FIP2, TULP4, CTD-2540L5.9, SYCP1, RP13-1056D16.2, KMT2E, PLCXD2, SPG11, CNOT4
